esophagus adenocarcinoma
Homo sapiens, Rat Genome Database disease ontology annotations

An esophageal carcinoma that derives from epithelial cells of glandular origin.

Identifier: DOID:4914
Synonyms: adenocarcinoma of esophagus; esophageal adenocarcinoma; oesophageal adenocarcinoma
Parent terms: is a esophageal carcinoma; is a adenocarcinoma; is a Esophageal Neoplasms
Child terms with annotated genes: Barrett's adenocarcinoma (3)
Evidence codes: EXP inferred from experiment; IAGP association of genotype and phenotype; IDA direct assay; IEP expression pattern; IMP mutant phenotype; ISO sequence orthology

Genes annotated directly (50):
- PTGER3 (prostaglandin E receptor 3): ISO PMID:22165968
- ERCC1 (ERCC excision repair 1, endonuclease non-catalytic subunit): susceptibility, IAGP PMID:18478337
- BARX1 (BARX homeobox 1): EXP from CTD PMID:24121790
- GSTM1 (glutathione S-transferase mu 1): IAGP PMID:17064856
- SMAD4 (SMAD family member 4): EXP from CTD PMID:23525077
- CYP19A1 (cytochrome P450 family 19 subfamily A member 1): onset, IAGP PMID:21472143
- SMO (smoothened, frizzled class receptor): treatment, ISO PMID:23108119
- CYP24A1 (cytochrome P450 family 24 subfamily A member 1): treatment, IEP PMID:30187205
- FAS (Fas cell surface death receptor): IEP PMID:10340890
- BCL2 (BCL2 apoptosis regulator): onset, IAGP PMID:21472143
- CTSB (cathepsin B): IEP PMID:9770500
- PTGS2 (prostaglandin-endoperoxide synthase 2): EXP from CTD PMID:12507933; ISO PMID:22165968 | disease progression, IEP PMID:12055587
- MIR21 (microRNA 21): disease progression, IEP PMID:26481465
- SLC67A1 (solute carrier family 67 member 1): disease progression, IDA PMID:23243219
- PTGER2 (prostaglandin E receptor 2): ISO PMID:22165968
- PTGS1 (prostaglandin-endoperoxide synthase 1): ISO PMID:22165968
- MMP9 (matrix metallopeptidase 9): IEP PMID:25562781
- SPART (spartin): EXP from CTD PMID:23525077
- ARID1A (AT-rich interaction domain 1A): EXP from CTD PMID:23525077 | disease progression, IEP PMID:31906887
- MMP12 (matrix metallopeptidase 12): IAGP PMID:19321798
- CRTC1 (CREB regulated transcription coactivator 1): EXP from CTD PMID:24121790
- FOXA1 (forkhead box A1): IEP PMID:12234996
- DOCK2 (dedicator of cytokinesis 2): EXP from CTD PMID:23525077
- CASP8 (caspase 8): onset, IAGP PMID:21472143
- NELL1 (neural EGFL like 1): EXP from CTD PMID:17452981
- MMP1 (matrix metallopeptidase 1): susceptibility, IAGP PMID:19321798
- GRB7 (growth factor receptor bound protein 7): exacerbates, IMP PMID:32737994 | treatment, IDA PMID:31809243
- EMX2 (empty spiracles homeobox 2): IEP PMID:31432154
- CDKN2A (cyclin dependent kinase inhibitor 2A): EXP from CTD PMID:23525077
- SOD2 (superoxide dismutase 2): ISO PMID:17785574
- BIRC3 (baculoviral IAP repeat containing 3): treatment, IDA PMID:26291056
- GPX3 (glutathione peroxidase 3): susceptibility, IAGP PMID:22715394
- KDR (kinase insert domain receptor): onset, IAGP PMID:21472143
- GSTT1 (glutathione S-transferase theta 1): IAGP PMID:17064856
- CDC5L (cell division cycle 5 like): disease progression, IEP PMID:15725809
- NOS3 (nitric oxide synthase 3): onset, IAGP PMID:21472143
- ELMO1 (engulfment and cell motility 1): EXP from CTD PMID:23525077
- PIK3CA (phosphatidylinositol-4,5-bisphosphate 3-kinase catalytic subunit alpha): EXP from CTD PMID:23525077
- TP53 (tumor protein p53): EXP from CTD PMID:23525077
- PTGES (prostaglandin E synthase): ISO PMID:22165968
- MMP3 (matrix metallopeptidase 3): IAGP PMID:19321798
- TLR4 (toll like receptor 4): EXP from CTD PMID:23525077
- TNFRSF10A (TNF receptor superfamily member 10a): onset, IAGP PMID:21472143
- ABL1 (ABL proto-oncogene 1, non-receptor tyrosine kinase): onset, IAGP PMID:21472143
- VDR (vitamin D receptor): disease progression, IAGP PMID:24951052; IEP PMID:24951052 | susceptibility, IAGP PMID:25910066
- GHRL (ghrelin and obestatin prepropeptide): onset, IAGP PMID:21472143
- MMP14 (matrix metallopeptidase 14): onset, IAGP PMID:21472143
- PTGER4 (prostaglandin E receptor 4): ISO PMID:22165968
- FOXP1 (forkhead box P1): EXP from CTD PMID:24121790; IAGP PMID:26383589
- BECN1 (beclin 1): IEP PMID:22301112

Further genes annotated to more specific terms (2):
CYP26A1, GPX7
